Organism: Homo sapiens
Source: TransmiR v3, literature

Activated microRNAs (8):
- hsa-let-7a-2: KG-1a;THP-1, ChIP; PMID 36788336
- hsa-mir-126: HEK-293T, ChIP, Luciferase reporter assay; PMID 34686664
- hsa-mir-130a: HEK-293T, Luciferase reporter assay; PMID 29493383
- hsa-mir-135a-1: KG-1a;THP-1, ChIP; PMID 36788336
- hsa-mir-210: SW982, CUT&Tag; PMID 33230479
- hsa-mir-26a: HEK-293T, ChIP, DNA pull‐down assays; PMID 34438336
- hsa-mir-455: SW982, CUT&Tag; PMID 33230479
- hsa-mir-484: PMID 25936528

Repressed microRNAs (22):
- hsa-mir-106a: feedback loop; PMID 17589498
- hsa-mir-144: feedback loop; PMID 26990877
- hsa-mir-17: feedback loop; PMID 17589498
- hsa-mir-181c: PMID 19826043
- hsa-mir-181d: PMID 19826043
- hsa-mir-18a: feedback loop; PMID 17589498
- hsa-mir-18b: PMID 17589498
- hsa-mir-19a: PMID 17589498
- hsa-mir-19b-1: PMID 17589498
- hsa-mir-19b-2: PMID 17589498
- hsa-mir-20a: feedback loop; PMID 17589498
- hsa-mir-20b: PMID 17589498
- hsa-mir-223: PMID 24332853, 25612891, 17996649
- hsa-mir-23a: PMID 19826043
- hsa-mir-24-2: PMID 19826043
- hsa-mir-363: PMID 17589498
- hsa-mir-378: PMID 26749280
- hsa-mir-451: PMID 26990877
- hsa-mir-564: SKNO-1;HEK-293T, ChIP; PMID 33201243
- hsa-mir-92a-1: PMID 17589498
- hsa-mir-92a-2: PMID 17589498
- hsa-mir-93: PANC-1;MIA PaCa -2, ChIP, Luciferase reporter assay; PMID 29245924

microRNAs reported both ways (1):
- hsa-mir-27a: feedback loop; PMID 19114653, 19826043, 23752185

Regulated microRNAs, direction not stated (1):
- hsa-mir-221: feedback loop; PMID 25612891

Transcription factor: RUNX1 (RUNX family transcription factor 1)
